Pathway: BIOCARTA_MCALPAIN_PATHWAY
Species: Rattus norvegicus
Database: MSigDB C2, Enrichment Map gene sets
Note: members projected from human orthologs

Genes (17):
- Acta1 (actin, alpha 1, skeletal muscle)
- Capn1 (calpain 1)
- Capn2 (calpain 2)
- Capns1 (calpain, small subunit 1)
- Capns2 (calpain, small subunit 2)
- Cxcr3 (C-X-C motif chemokine receptor 3)
- Egf (epidermal growth factor)
- Egfr (epidermal growth factor receptor)
- Ezr (ezrin)
- Hras (HRas proto-oncogene, GTPase)
- Itgb1 (integrin subunit beta 1)
- Myl2 (myosin light chain 2)
- Prkacb (protein kinase cAMP-activated catalytic subunit beta)
- Prkar1b (protein kinase cAMP-dependent type I regulatory subunit beta)
- Prkar2a (protein kinase cAMP-dependent type II regulatory subunit alpha)
- Prkar2b (protein kinase cAMP-dependent type II regulatory subunit beta)
- Tln1 (talin 1)
